Organism: Drosophila melanogaster
Source: FlyEnrichr library GO Biological Process 2018
Set type: genes annotated to a Gene Ontology biological process

Genes (13):
Cdc6, Claspin, Dsor1, grp, Hus1-like, lok, mei-41, mus101, mus304, Orc1, PhKgamma, Rad17, Top2

Gene set: mitotic DNA integrity checkpoint (GO:0044774)
